# NONHSAG026200

Organism: Homo sapiens
Source: miEAA, NPInter mature

microRNAs (2):
hsa-miR-216a-3p, hsa-miR-3681-3p
